GO term: phospholipase A2 activator activity
Species: Homo sapiens
Database: Gene Ontology annotations
Description: Binds to and increases the activity of the enzyme phospholipase A2.
Identifier: GO:0016005
Parent terms: is a phospholipase activator activity
Aspect: molecular function
Evidence codes: IEA electronic annotation; IMP mutant phenotype; TAS traceable author statement

Genes annotated directly (2):
- CASP3 (caspase 3): enables, IEA
- PLAA (phospholipase A2 activating protein): enables, IMP PMID:28007986; TAS PMID:9931468; IEA
